# dominant

Organism: Homo sapiens
Source: Harmonizome dataset GeneRIF Biological Term Annotations
Set type: biological term
Association: gene-biological term associations from literature-supported statements describing functions of genes
Measurement: association by literature curation

Genes (799):
DLC1, USP15, TNFSF13B, BRAF, STK33, FEN1, ESR2, PINK1, ACTA2, IRF1, TNPO3, EWSR1, EDNRB, PTCH1, PLEKHG4, TFG, ATF2, TWIST1, NPR2, PLCB4, UBD, PNKD, TPM3, MRTFB, VCAN,
CHRFAM7A, MIR196A2, IFNGR2, WAS, KIF5A, SORT1, PRPH2, MYP12, LMX1B, CRYBB2, PDX1, IAPP, DMPK, SLC10A2, KRT10, KRT17, RYR3, STAP1, PTH1R, FRG2, CCNT1, TNFRSF1A, APOE, TTR, NRXN1,
POLRMT, HTR2A, TNFSF11, TOPORS, HSF4, DNAJB6, GNE, GNA11, TCIRG1, MYH9, CD36, GRAP2, ATM, NPC1L1, ENTPD1, SETX, GNAS, ACTG2, SHANK2, LEF1, CCR3, CYP24A1, SUPT7L, DYT13, MUTYH,
THRB, RHOA, TP73, CLN5, MCDR3, CACNA1C, CBL, CRH, COL3A1, GABRA1, COMT, TRIM21, MAGEA1, MLH1, FRMD7, FN1, IL17F, IDE, KIF22, EPM2A, ESR1, FUS, GSDME, POLR1H, YWHAQ,
MYD88, NHEJ1, ERBB2, CD80, DGUOK, RPE65, KCNQ1, NKX2-1, STOML2, MYC, CD209, ANTXR2, GJA8, AFG3L2, PAX9, PRPF31, CHRNA2, SLC25A4, LHX5, CDK2, FLNC, ECE1, ALOX5AP, SLC30A2, CFHR5,
CHUK, MYO5B, C9orf72, PITPNM3, KCNQ2, TREX1, THBS1, POLD3, GBA1, GUCA1A, NPHP1, KCNC3, HLA-DRB1, IGF2BP1, TEAD1, IRAK4, SCNN1G, IRF3, APC, KCNJ2, SLC31A1, TGFB1, MYO7A, IL17RB, THAP1,
MUC1, PABPN1, LDLR, SNAP23, ENAM, GCH1, SCN4A, TP63, HPGD, SLC4A1, DSP, CCNE1, MYLK2, PRPF4, CRYAB, KCND3, MARCO, TP53, TBX3, EDNRA, NEDD4, PHEX, NR3C2, TGFBR1, SNRNP200,
KLF7, CHN1, TNNI3, TRIB3, PON2, CXCL8, MFN2, RARB, POU4F3, ACTG1, PKM, CRX, APOBEC3G, GUCY2D, BMPR2, MIR219A2, JUND, OPN1MW, CCNQ, ATXN2, HCK, CLCN1, PTGDS, GHRH, LRP5,
PGR, COL7A1, SPAST, DCLRE1C, HTR2C, TMPRSS2, CCL2, AMER1, SCN8A, PNPLA3, ELN, KRT18, JUN, OTX2, FBN1, MIR146A, WFS1, EDA, NEDD4L, CMA1, KLHL7, POLG, PLEC, DLX3, CCKBR,
PDCD6IP, CRYGC, SYNGAP1, LTBP1, CD274, TNFSF10, NR4A2, MAF, DNM2, MLANA, HRAS, DFNY1, TARDBP, RPGR, RAC1, SDHC, CYP1B1, RHD, DNAJC5, PARP1, AGTR2, SLC2A1, ATL1, KLRC1, LGI1,
DOCK8, LRRK2, MVP, MASTL, NOS3, HNF1B, MIP, IRF6, ACBD5, FGA, PKP2, MUC5B, GRIN2B, ARHGEF1, CRYAA, SLC46A1, HTATIP2, ACE, IGF1R, STING1, AARS1, LPA, AR, CHMP3, POSTN,
PAX2, KLRD1, IL23A, LAMP2, MAP2K1, LMNA, PRKAA2, BRCA1, TWIST2, ATXN1, COL4A2, JUP, EVC, TLR2, HIF1A, BAP1, CFTR, OPA3, MAT1A, NRAS, ANKRD1, VEGFA, PPARG, LMNB1, FGF23,
INF2, APOBEC3F, PDYN, CHRNA7, REN, CRYBA2, GAD2, PLN, TAFAZZIN, COL9A2, STAT5A, PRSS1, VIM, MNX1, TPTE2, GCK, COL2A1, SAMHD1, ITGB3, GHR, BCL2, RB1, DPP4, CXCL12, HOXA2,
BTK, APP, NFATC2, PPP2R2B, GHRHR, HTR4, TRPV4, RET, AGT, SGCE, SLC12A7, TGIF1, TFF1, ANKH, DDHD2, AIRE, TTBK2, IMPDH1, PLCG1, FGF14, AGR2, CD28, REEP1, ITGA2B, TIMP1,
ID1, JAG1, CASR, ERCC1, AKT2, SMC1A, NOTCH3, KCNJ14, PDGFRB, HSF1, BRAP, DKC1, SHH, CASP8, KCNH2, MAPK3, C1QA, HEPACAM, RBP4, INS, MMP3, ITGB1, IKZF1, B2M, IL17A,
MYH14, NFKB1, VDR, PTGS2, ELANE, TPM2, HK1, POU5F1, SLC6A4, BAG3, UMOD, BMP2, MGMT, GJA1, ELOVL4, APOB, HSD17B1, MXI1, TAF1, CLDN18, CHMP2B, ABCC8, JAK1, VWA2, IL6,
KCNQ3, SRC, KMT2A, TNFRSF13C, TCF7L2, HNF4A, DEPDC5, ACTA1, CD86, IRF5, KCNQ4, APOA1, GDAP1, VPS4B, TGM2, ERCC2, ARMC5, EFEMP1, SGO1, KRT5, VCP, DEFA1, ALS2, PIBF1, BCAT1,
PON1, MUC5AC, FCGR2A, DNM1L, EGFR, FMO3, KRT71, EVC2, PKHD1, TECTA, AQP2, ADRA2B, CHRNA1, TFCP2, PABPC1P2, SCN5A, USP7, SYK, KLHL9, TERT, TBC1D24, FADD, BFSP1, HTT, IKBKG,
ZNF703, C3, SSX2, CARD14, PTPN11, COL4A1, BAX, GAK, FOXE3, RIGI, MMP9, KCNJ4, EBNA1BP2, SAX1, ABCC1, CASP9, POU1F1, SREBF1, NOG, CRYBA1, GZMA, IL33, ZAP70, IL1B, TEK,
TOMM40, EBP, PCNA, GNRHR, GCM2, CXCR4, MAK, FOXD3, CCR5, APEX1, HCRT, NINJ2, JAK2, CHRNA4, XPA, FGFR1, GJB1, GJB2, AP2S1, RAI1, GATA6, MBD4, MAPT, BEST1, MYO6,
PRKAG2, NEFL, TLR1, BRCA2, XRCC1, ATF1, SPRED1, CP, ANGPT2, CYP3A4, SCNN1A, ACVR1, BDKRB2, ALAS2, NOTCH1, DNMT1, PITPNM1, ABCA3, SOD2, VAV1, PODXL, CDC42, GSTP1, PITX2, MAP2K6,
ALPL, TGFBR2, PAX6, TFAM, SS18, KCNA1, CBX4, MAPK1, PDK3, DFNA53, PRNP, CHRNB2, MTHFR, PKD2, HLA-A, BAD, MRTFA, PAH, KRAS, COL6A3, FGFR3, SLC6A5, RP9, TLR3, ATR,
SRD5A1, IGF2, F8, PDCD1, C1QTNF5, TET2, ITPR1, NR3C1, GARS1, CASP12, RDH12, TNFRSF11B, PSEN1, SMOC2, PSEN2, THRA, DLG5, PDK2, OPA1, COL1A1, CYP2C9, ETV6, HSPB1, ADCY5, PDHX,
NCOA4, VKORC1, SOX10, TRAF6, CAV3, CXCR2, NGFR, GLI3, KIT, MYOT, HRH4, PRKCG, NF2, MYH7, PRPF8, MAPK14, HLA-DQB1, MICA, ATN1, SEC63, MIR199B, GABRA2, ICAM1, CTLA4, CDKL3,
CRYBB1, IGF1, COL6A1, CACNA1A, AVP, ZEB1, GJA3, SPG19, BDNF, C4A, PLK1, TLR4, TGFB2, GATA2, PTGIR, VPS35, BSCL2, SLC4A11, GH1, IL7, ACTN1, CIITA, MEF2A, ROR2, TRA,
PIDD1, KL, ADAR, CD40, TNF, GATA1, DKK3, BTRC, NUP98, FSCN2, HESX1, FOS, TGM3, RPS19, ERG, RHO, NIPA1, GINGF3, HNF1A, FOXP2, AKT1, PRKX, SYCP3, NEWENTRY, COL1A2,
ANOS1, WDR45, ANGPT1, TIA1, UBE2C, CAPN5, MSH2, TWNK, SNCA, PDE4D, PRKCSH, CRYGD, SAA1, IL4, OPRM1, FOXO4, PROKR2, LY6E, FCGRT, ARHGDIB, BIRC5, CRADD, CASK, CREBBP, SMAD4,
LRSAM1, PITX3, E2F1, DSG2, OPN1LW, KCNJ12, KLF11, PYGM, TMC1, NR2E3, KRT74, MAP3K7, HLA-E, PIP5K1B, ASIP, COCH, PDC, DES, CNBP, MYO1A, SLC15A2, OTOF, IFNL3, SLC12A6, AGTR1,
IL10, EDN1, MYOC, SOCS5, TRPV5, GC, BIN1, RYR1, PLIN1, RAB11A, CDH23, KCNJ11, TERC, PRPF6, GNB1, RAF1, PRF1, FZD4, PDGFC, MC4R, SACK1H, SLC40A1, FMO5, ADD1, PCSK9,
CTTN, CLCN7, SERPINE1, RAB5A, STAT1, COL6A2, MYP2, RAB7A, ZBTB16, ADAM33, PMP22, ABCA1, SLC12A4, FTMT, NFATC1, CRYGB, COL8A2, MDM2, NOS1AP, PRKN, LILRB1, ING4, TCF7, PIK3CA, FTL,
FOXC1, HEY1, PSIP1, SMAD3, ADIPOQ, IFNGR1, IL7R, CAV1, YARS1, GFAP, RP1, VCAM1, PHOX2B, MST1R, ATXN3, GUCA1B, FH, SALL4, POU2F1, BFSP2, MC3R, CYP2C8, IFNG, LAMB3, HLA-B,
TRIM62, VPS4A, PRPF3, IL4R, HSPD1, TGFBI, POLG2, STAT3, PLIN2, CCND1, PKD1, SOD1, MIF, EXO1, ANGPTL3, MEFV, PFN1, MTDH, CCDC78, KCNE1, GLRA1, FHL1, TICAM1, NRL
